non-Hodgkin lymphoma
Homo sapiens, DISEASES (Jensen lab), knowledge channel; confidence from 1 to 5

A lymphoma that is characterized as any kind of lymphoma except Hodgkin's lymphoma.

Identifier: DOID:0060060
Synonyms: diffuse lymphoma; diffuse lymphomas; diffuse mixed cell lymphoma; diffuse mixed-cell lymphomas; diffuse mixed small and large cell lymphoma; Diffuse Small Cleaved Cell Lymphoma
Parent terms: is a lymphoma
Child terms with annotated genes: T-cell non-Hodgkin lymphoma (5); B-cell lymphoma (14)

Genes annotated directly (9):
- MYD88 (MYD88 innate immune signal transduction adaptor): confidence 5, MedlinePlus
- ACTG1 (actin gamma 1): confidence 2, AmyCo
- KRT14 (keratin 14): confidence 3, AmyCo
- KRT5 (keratin 5): confidence 3, AmyCo
- SAA1 (serum amyloid A1): confidence 4, AmyCo
- ACTB (actin beta): confidence 2, AmyCo
- SAA2 (serum amyloid A2): confidence 4, AmyCo
- KRT1 (keratin 1): confidence 3, AmyCo
- CXCR4 (C-X-C motif chemokine receptor 4): confidence 5, MedlinePlus

Further genes annotated to more specific terms (10):
AAMP, B2M, BRAF, CCND1, FCRL4, FGFR3, IRF4, LIG4, MAF, PWWP3A
